Organism: Saccharomyces cerevisiae S288C
Source: Alliance of Genome Resources disease annotations
Evidence codes: IEA electronic annotation

Associated genes (2):
- AQY1 (Aqy1p): marker via orthology, IEA based on AQP1 (Hsa), AQP4 (Hsa)
- YLL053C (uncharacterized protein): marker via orthology, IEA based on AQP1 (Hsa)

Disease: central pontine myelinolysis
A demyelination disease that is characterized by severe damage to the myelin sheath of the pons' nerve cells and has symptom acute paralysis, has symptom dysphagia, and has symptom dysarthria.
Identifier: DOID:636
Synonyms: central pontine myelinoclasis; extrapontine myelinoclases; extrapontine myelinoclasis; extrapontine myelinolysis; osmotic demyelination syndrome
Parent terms: is a demyelinating disease; is a Metabolic Brain Diseases
